Disease: corneal neovascularization
Species: Rattus norvegicus
Database: Rat Genome Database disease ontology annotations
Description: New blood vessels originating from the corneal veins and extending from the limbus into the adjacent CORNEAL STROMA. Neovascularization in the superficial and/or deep corneal stroma is a sequel to numerous inflammatory diseases of the ocular anterior segment, such as TRACHOMA, viral interstitial KERATITIS, microbial KERATOCONJUNCTIVITIS, and the immune response elicited by CORNEAL TRANSPLANTATION.
Identifier: DOID:11382
Synonyms: Corneal Angiogenesis; Corneal Neovascularizations
Parent terms: is a corneal disease; is a keratitis; is a Ocular Neovascularization
Child terms with annotated genes: Warburg-Cinotti Syndrome (1)
Evidence codes: IDA direct assay; IEP expression pattern; IMP mutant phenotype; ISO sequence orthology

Genes annotated directly (20):
- Fgf2 (fibroblast growth factor 2): ISO PMID:11437330; ISO from CTD PMID:9301478
- Il17a (interleukin 17A): treatment, ISO PMID:22379030
- Ccr2 (C-C motif chemokine receptor 2): ISO PMID:12827053; ISO PMID:19421039
- Pparg (peroxisome proliferator-activated receptor gamma): treatment, ISO PMID:17625041
- Ccr5 (C-C motif chemokine receptor 5): ISO PMID:12556387
- Fas (Fas cell surface death receptor): treatment, ISO PMID:12506060
- Tnfaip6 (TNF alpha induced protein 6): treatment, ISO PMID:20837529
- Flt1 (Fms related receptor tyrosine kinase 1): treatment, IMP PMID:19647313
- Agt (angiotensinogen): ISO PMID:18829859
- Kdr (kinase insert domain receptor): treatment, ISO PMID:18263815; ISO PMID:21691137
- Cx3cr1 (C-X3-C motif chemokine receptor 1): ISO PMID:18322241
- Agtr1a (angiotensin II receptor, type 1a): ISO PMID:18829859
- Pecam1 (platelet and endothelial cell adhesion molecule 1): ISO PMID:21719569; ISO PMID:22553751
- Muc4 (mucin 4, cell surface associated): IEP PMID:17169838
- Itgav (integrin subunit alpha V): IDA PMID:10664059
- Ccr3 (C-C motif chemokine receptor 3): ISO PMID:20610836
- Cd36 (CD36 molecule): ISO PMID:17003426
- Il1rn (interleukin 1 receptor antagonist): treatment, ISO PMID:10359324; ISO PMID:12202509
- Serpinf1 (serpin family F member 1): treatment, ISO PMID:19596319
- Vegfa (vascular endothelial growth factor A): ISO PMID:21325621; ISO PMID:22467572; ISO from CTD PMID:9301478

Further genes annotated to more specific terms (1):
- Ddr2 (discoidin domain receptor tyrosine kinase 2)
